combined oxidative phosphorylation deficiency 24
Danio rerio, Alliance of Genome Resources disease annotations

A combined oxidative phosphorylation deficiency typically characterized by delayed neurodevelopment, refractory seizures, hypotonia, and hearing impairment that has material basis in homozygous or compound heterozygous mutation in the NARS2 gene on chromosome 11q14.1.

Identifier: DOID:0111485
Synonyms: COMBINED OXIDATIVE PHOSPHORYLATION DEFECT TYPE 24; COXPD24
Parent terms: is a autosomal recessive disease; is a combined oxidative phosphorylation deficiency
Evidence codes: IEA electronic annotation

Associated genes (1):
- nars2 (asparaginyl-tRNA synthetase 2, mitochondrial): implicated via orthology, IEA based on NARS2 (Hsa)
